Compound: INDOCYANINE GREEN ACID FORM
Species: Homo sapiens
Database: DGIdb

Targets (10):
- FEN1 (flap structure-specific endonuclease 1): DTC
- GLS (glutaminase): DTC
- KAT2A (lysine acetyltransferase 2A): DTC
- KDM4A (lysine demethylase 4A): DTC
- POLH (DNA polymerase eta): DTC
- POLI (DNA polymerase iota): DTC
- POLK (DNA polymerase kappa): DTC
- SLCO1B1 (solute carrier organic anion transporter family member 1B1): inhibitor; GuideToPharmacology
- USP1 (ubiquitin specific peptidase 1): DTC
- WRN (WRN RecQ like helicase): DTC
